# 5'-nucleotidase activity

Organism: Sus scrofa
Source: Gene Ontology annotations
Aspect: molecular function
Evidence codes: IBA biological aspect of ancestor; IEA electronic annotation

Catalysis of the reaction: a nucleoside 5'-phosphate + H2O = a nucleoside + phosphate.

Genes annotated directly (2):
- ACP3 (acid phosphatase 3): enables, IEA
- NT5DC4 (5'-nucleotidase domain containing 4): enables, IBA; IEA

Genes annotated directly: enables, IEA; IBA (7):
NT5C, NT5C1A, NT5C1B, NT5C2, NT5C3A, NT5E, NT5M

Shown not to apply (1):
- NT5C3B (5'-nucleotidase, cytosolic IIIB): enables, IBA

Further genes annotated to more specific terms (1):
HDDC2

Identifier: GO:0008253
Synonyms: 5' nucleotidase activity
Parent terms: is a nucleotidase activity
Child terms with annotated genes: 5'-deoxynucleotidase activity (2)
